Disease: complex cortical dysplasia with other brain malformations 4
Species: Drosophila melanogaster
Database: Alliance of Genome Resources disease annotations
Description: A complex cortical dysplasia with other brain malformations that has material basis in autosomal dominant inheritance of heterozygous mutation in the tubulin gamma 1 gene on chromosome 17q21.
Identifier: DOID:0090138
Synonyms: CDCBM4
Parent terms: is a autosomal dominant disease; is a complex cortical dysplasia with other brain malformations
Evidence codes: IEA electronic annotation

Associated genes (2):
- gammaTub23C (gamma-Tubulin at 23C): implicated via orthology, IEA based on TUB4 (Sce), TUBG1 (Hsa), Tubg1 (Mmu)
- gammaTub37C (gamma-Tubulin at 37C): implicated via orthology, IEA based on TUB4 (Sce)
